Organism: Mus musculus
Source: RegNetwork

Targets (770):
Camk2d, Egr2, Zfp148, Zim1, Dnm3, Fubp1, A630012P03Rik, Pknox1, Elavl2, Atl2, Tnrc6b, Med13, Nap1l3, Nsfl1c, Arhgap15, Celf4, Aldh3a2, Accs, C1galt1c1, Cxxc5, Ddx42, Ddx3y, Arfgef2, Mob4, Dmbx1,
Ss18l1, Zfp28, Clmb, Psd, Tent5c, Prkcd, Usp9x, Metap1, Sar1a, Kcnd2, Cep57l1, Zc3hav1l, Psd3, Prrg3, Fbxo11, Atp6v0b, Taok1, Enah, Zfp655, Otud4, Eif5b, Ppp2r1b, Nup58, Hoxa5, Col5a1,
Htatsf1, Hnrnpu, Mnt, Pcyt1a, Eif2b5, Zmym6, Serpinc1, Phaf1, Slc9a6, Maz, Pik3r3, Tnik, Hacd2, Pdrg1, Tm9sf2, Leprotl1, Adra1b, Nrarp, Abcc5, Zfp704, Oacyl, Ube2e3, Lama1, Lrrc58, Negr1,
Pitpna, Ino80d, Casp3, Eaf2, Polr1e, Ric1, Srp54a, Kif21a, Grm7, Sesn3, Dedd2, Slc35a1, Tsen34, Nr1d2, Map2k3, Pip4k2b, Smim23, Pdp1, Kcng3, Sema6a, C77370, Syncrip, Armc8, Cacna2d1, Bcl2l1,
Magi1, Pkib, Cnrip1, Pdgfra, Samtor, Rtcb, Slc17a6, Pcdh19, Dyrk1a, Lsmem1, Prr14l, Sos1, Oas1h, Kbtbd8, Mesp1, Dera, Ncoa3, Prim1, Mbnl2, Ccdc7b, Ccbe1, Pou4f2, Lrrtm1, Rabgap1l, Nr2e1,
Zbtb34, Tspan7, Sptbn1, Mphosph6, Vmn2r30, Atp11b, Dusp7, Ilf3, Sertm1, Api5, Lzts2, Macrod2, Azin1, Atf7ip, Max, Kcna1, Arpp21, Hmgn5, Erc2, Cxadr, Ehbp1, Nr2f2, Adamts5, Celf1, Lmbrd1,
Rfx7, Slitrk1, St3gal3, Shh, Cop1, Ahnak, Snx27, Abca1, Mfap3, Slc30a4, Fmr1, Ppm1e, Rassf3, Mrps23, Col12a1, Csnk2a1, 1700018B08Rik, Procr, Ntf3, Dctn4, Rlim, Nobox, Il24, Gpm6a, Samd4,
Mcfd2, 2310022A10Rik, Mageh1, Vcan, Kat6a, Ppm1b, Parp6, Ppfia2, Arid2, Ascl1, Rpgrip1l, Ankrd17, Nsg1, Naa50, Dmd, Phf2, Ppp1r10, Camsap2, Baz1a, Hnrnpc, Msi2, Ebf3, Krcc1, Ivns1abp, Grm5,
Dlc1, Slc30a1, Mindy2, Slco5a1, Cdk19, Cysltr2, Asb3, Ewsr1, Tanc1, Arhgap26, Zbtb43, Slc25a21, Eml5, Rad18, Ptprj, Chp2, Nhlh2, Tex36, Pigc, Pabir2, Zfhx4, Ccdc169, Sox5, Srsf3, Nr6a1,
Stx3, Rnf44, Mab21l1, Acer2, Tbpl1, Msh3, Rgmb, Bcl2l10, Tcam1, Fbln1, Fam13c, Kcp, Sub1, Akt3, Scai, Dixdc1, Setbp1, Zbtb6, Nudt11, Trabd2b, Ank2, Schip1, Zcchc12, Slc7a6os, Ncoa2,
Atxn1l, Ago4, Tgfbr1, Pwwp2a, Pspc1, Zfp462, Zfp449, Ceacam14, Hsph1, Hoxd9, Btbd10, Dennd5b, Scn8a, Gucy1a2, Zfp773, Lats1, Appl2, Hao1, Ermap, Arhgef9, Prokr2, Phf12, Xiap, Acta2, Slc25a36,
Nipsnap2, Zfx, Arid4b, Cnnm4, Cntn1, Bmf, Pcbp2, Ndrg4, Ift74, Sfmbt1, Zfp36l1, Nadk, Prkd1, Btg1, Ptx3, Ypel2, Arrdc3, Ctbp1, Arhgap12, Tcf7l2, Zbtb10, Arhgap36, Scrt1, Ret, Nfxl1,
Amotl1, Zic3, Pkd2, Map2k1, Terb1, Sowahb, Tsc22d2, Tet3, BC057079, Tomm70a, Mdh1, Zranb2, Appl1, Stk4, Rragd, Fbxl14, Nfat5, Herc4, Agr3, Hira, Etv6, Sox6, Clta, Tfap2a, Prtg,
Zfp281, Rnf170, Nfatc1, Lin7c, Nln, Ing5, Wnk4, Rab21, Ippk, Sestd1, Eif4h, Tmed4, Klhl2, Cxxc4, Nrxn3, Sncaip, Ankrd22, Homer2, Nfib, Nol4l, Fzd5, Hpcal1, Klrb1b, Bcar3, Suz12,
Steep1, Rab12, Fat1, Rbm27, Cacnb4, H3f3b, Cdkn2aip, Scg2, Cops2, Med12l, Taf3, Aplnr, Rbpms, Kpna3, Baz2a, Cyp4b1, Dner, Ankrd12, Abcd3, Pcdh11x, Ccpg1, Csnk1a1, Arl13b, Ei24, Fam120a,
Usp10, Fbn2, Stmnd1, Smarcad1, Slc25a30, Stag2, Fry, Mark2, Dll1, Fam241a, Las1l, Stim2, Epha6, Mtdh, Lemd3, Kcna2, Cnot4, Fstl4, Rad23b, Prr13, Cpne8, Scoc, Chmp4b, B3gnt2, Amd2,
Phf20l1, Arid4a, Ttc39b, Tfcp2, Morc3, Arrdc2, Hectd4, Ppp3r1, Il21, Nap1l5, Ghr, Ttc39c, Dock4, Rnf128, Satb2, Spop, Nr0b1, Tmem260, Gad1, Wbp11, Trp53inp1, Irf2bpl, Hycc2, Hoxb9, Nfkbia,
Mup21, Rbm4, Dcun1d5, Tubgcp5, Matr3, Smarcd1, Ppp4r2, Fars2, Aptx, Sox3, Ppfibp2, Rnf150, Ube2j1, Zfp157, Tlcd4, Ss18, Mllt10, Ubn1, Tbl1xr1, Spata2, Scn10a, Dusp10, Mmgt1, B3galnt2, Ankib1,
Grxcr2, Zzz3, Hoxb7, Ing3, Ccdc178, Ajuba, Chn2, Wasl, Leo1, Ca2, Furin, Snca, Casc3, Dcaf12l1, Per2, Slc37a3, Pum1, Neurl1a, Scn9a, Cops4, Npepps, Tmx4, Plppr5, Bnc2, Kbtbd7,
Cab39, Creb3l3, Doc2a, Snx2, Cebpa, Hnrnpf, G3bp2, Esrrg, Otud1, Cftr, Mkrn3, Fam3c, Slc30a3, Cdc6, Surf4, Nin, Epc1, Eya4, Cdk13, Frmd4b, Pfkm, Togaram1, Hnrnpa3, Gpr158, Tln2,
Ppp1r14c, Aftph, Kif1b, Stx1a, Barhl2, Pbx1, Snap25, Slc25a13, Il6, Pgbd1, Skor1, Cxcr4, Creb1, Edil3, Luc7l3, Dkk2, Hnrnpa2b1, Cytl1, Gpr183, Kctd2, Spry4, Kcnd3, Ghsr, Fam43a, Eea1,
Panx1, Cnksr3, Derl1, Usp21, Sv2b, Apeh, Gnas, Prr3, Dcaf1, Rybp, Hoxa1, Pum2, Fut9, Hnrnpa1, Fam114a2, Prpf4b, Adcyap1, Adgrd1, Laptm4a, Dtna, Golga3, Kif26a, Sh3kbp1, Kif2a, Ltn1,
Elovl6, Xpo1, Kcnc2, Adamtsl1, Tnfsf18, Meaf6, Tmeff1, Tmem255a, Calcr, Zfp512, Fbxl3, Zcchc2, Tslp, Oxnad1, Oxtr, Tbcel, Pja2, Snap91, Hc, Rnf2, Sertad2, Cdh7, Sorcs2, Lhx8, Rubcnl,
Map4, Qdpr, Minar2, Crebzf, Krt222, Tmem106b, Arhgap21, Mmp3, Mest, Mbd3l2, Snrk, Taf11, Agfg1, Trank1, Chd9, Ttn, E2f5, Cald1, Armcx1, Zfp831, Slc22a5, Mon1b, Stxbp5l, Pphln1, Dcx,
Spry2, Hes5, Papolg, Phex, Map2k4, Tshz3, Lyplal1, Slc23a2, Rsf1, Wasf1, Cep128, Mindy3, Zeb2, Tmed8, Dlg3, Hspa5, Cyb5r4, Sumo2, Htr5a, Ogt, Bsn, Exo1, Mb21d2, Nrl, Acsl4,
Sema5a, Bicd2, Gpn2, Dusp9, Arhgap19, Zbtb14, Sh3rf1, Pip5k1b, Mitf, Ugt8a, Plekhb2, Tbk1, Sptssa, Tspyl5, 4930519F16Rik, Srpk2, Fbxo3, Rrn3, Lmo4, Rhoa, Arhgap5, Ebi3, Dipk2a, Klhl1, Ppp1r3c,
Clec1a, Inppl1, Birc2, Ppcs, Tsga10, Rreb1, Plcxd3, Fndc3a, Dclk1, Tjp1, Mrpl3, Dlg2, Atp8a1, Timm10b, Slc33a1, Celf3, Sbsn, Cnga4, Psmc6, Dnaja2, Crisp4, Magel2, Brinp2, Cma1, Lnx2,
Ppp4r3a, Rbm4b, Zbtb44, Sh3bgrl2, Hycc1, Cnga2, Rbm26, Usp25, Sox21, Htr2c, Scamp1, Akr1b1, Hdac1, Marcks, Prpsap2, Slc4a8, Pde8b, Cnih2, Nrip3, Prrx1, Immt, C1ql2, Dnmt1, Dscam, Zfp664,
Tigd2, Stmn1, Gcc2, Srsf5, Lcn10, Mtf2, Cacna1i, Rif1, Zfp292, Hmgb1, Ngrn, Lcorl, Cpeb2, Gpbp1l1, Igdcc4, Pgbd5, Rc3h1, Rcan2, Mlx, Tlk1, Adss, Jmjd1c, Pgr, Dcbld2, Rnf166,
Cacna1g, Edc3, Clk2, Vwa2, Nnt, Zmat3, Poglut1, Rad21, Arap3, Arl4c, Ap2m1, Lgalsl, Zfta, Dnajc6, Wdr45, Ppig, Col5a2, Trib2, Odc1, Prelid3b, Tdrd3, Rbfox1, Atp11c, Strbp, Camta1,
Cdh8, Atp2c1, Ctbp2, Timm10, Pigu, Cdv3, Sim1, Kat6b, Tmed5, C1d, Melk, Asph, Rab33b, Gmfb, Rasgrp1, Ankrd28, Selenot, Zcchc3, Cebpg, Rictor

Regulator: mmu-miR-350-3p
